Organism: Rattus norvegicus
Source: Gene Ontology annotations
Aspect: biological process
Evidence codes: IEA electronic annotation; IMP mutant phenotype; ISO sequence orthology; ISS sequence or structural similarity

Genes annotated directly (12):
- Atrx (ATRX, chromatin remodeler): involved in, ISS; ISO
- Blm (BLM RecQ like helicase): involved in, IEA; ISO
- Ddi1 (DDI proteasomal shuttling factor 1): involved in, ISS; IEA; ISO
- Ddi2 (DDI proteasomal shuttling factor 2): involved in, IEA; ISO
- Ddx11 (DEAD/H-box helicase 11): involved in, ISO
- Nsmce3 (NSE3 component of SMC5/6 complex): involved in, ISO
- Rad51 (RAD51 recombinase): acts upstream of or within, ISO
- Rnf4 (ring finger protein 4): involved in, IMP PMID:22661230
- Rtf2 (replication termination factor 2): involved in, ISS; ISO
- Spidr (scaffold protein involved in DNA repair): involved in, ISO
- Timeless (timeless circadian regulator): involved in, ISS; ISO
- Trex1 (three prime repair exonuclease 1): acts upstream of or within, ISO

GO term: cellular response to hydroxyurea
Any process that results in a change in state or activity of a cell (in terms of movement, secretion, enzyme production, gene expression, etc.) as a result of a hydroxyurea stimulus.
Identifier: GO:0072711
Synonyms: cellular response to HU
Parent terms: is a response to hydroxyurea; is a cellular response to nitrogen compound
